Organism: Homo sapiens
Source: CellMarker 2.0
Tissue: Brain
Condition: normal

Marker genes (3):
- GH2 (growth hormone 2): experiment (PMID 33908609)
- GHRHR (growth hormone releasing hormone receptor): experiment (PMID 33908609)
- POU1F1 (POU class 1 homeobox 1): experiment (PMID 33908609)

Cell type: Somatotroph cell, Brain
Papers: Single-cell transcriptome and genome analyses of pituitary neuroendocrine tumors. Neuro-oncology 2021 (PMID 33908609)
